Organism: Rattus norvegicus
Source: Rat Genome Database disease ontology annotations
Evidence codes: ISO sequence orthology

Genes annotated directly (4):
- Bcl2l10 (Bcl2-like 10): susceptibility, ISO PMID:24047476
- Gstt1 (glutathione S-transferase theta 1): susceptibility, ISO PMID:17367411
- Klf1 (KLF transcription factor 1): ISO PMID:12417757
- Runx1 (RUNX family transcription factor 1): ISO PMID:9763573

Disease: Therapy-related Acute Myeloid Leukemia
A neoplastic disorder caused by cytotoxic cancer therapy (chemotherapy, immunotherapy, or radiotherapy) and arising from a multipotential hematopoietic stem cell.
Identifier: DOID:9005515
Synonyms: t-AML
Parent terms: is a acute myeloid leukemia
